GO term: xenobiotic detoxification by transmembrane export across the plasma membrane
Species: Homo sapiens
Database: Gene Ontology annotations
Description: A process that reduces or removes the toxicity of a xenobiotic by exporting it outside the cell.
Identifier: GO:1990961
Parent terms: is a xenobiotic export from cell; is a export across plasma membrane; part of detoxification
Aspect: biological process
Evidence codes: IBA biological aspect of ancestor; IC inferred by curator; IDA direct assay; IEA electronic annotation; IGI genetic interaction; IMP mutant phenotype; NAS non-traceable author statement; TAS traceable author statement

Genes annotated directly (13):
- PDZK1 (PDZ domain containing 1): involved in, NAS PMID:16738539
- ABCG2 (ATP binding cassette subfamily G member 2 (JR blood group)): involved in, IMP PMID:18056989
- SLC15A2 (solute carrier family 15 member 2): involved in, NAS PMID:16738539
- SLC17A3 (solute carrier family 17 member 3): involved in, IDA PMID:20810651
- ABCC5 (ATP binding cassette subfamily C member 5): involved in, TAS PMID:25344911
- SLC47A1 (solute carrier family 47 member 1): involved in, IDA PMID:16330770; IEA
- ATP7B (ATPase copper transporting beta): involved in, IC PMID:9837819
- ABCG1 (ATP binding cassette subfamily G member 1): involved in, TAS PMID:25344911
- OSCP1 (organic solute carrier partner 1): involved in, IMP PMID:16006562
- SLC67A1 (solute carrier family 67 member 1): involved in, IDA PMID:9744804; IBA
- SLC47A2 (solute carrier family 47 member 2): involved in, IEA
- RALBP1 (ralA binding protein 1): involved in, IDA (has input doxorubicin) PMID:10924126
- ABCB1 (ATP binding cassette subfamily B member 1): involved in, IGI with RNAcentral:URS000021202F_9606 (has input CHEBI:165223) PMID:23893241; IGI with RNAcentral:URS000021202F_9606 (has input vincristine) PMID:23893241; TAS PMID:25344911; IDA (has input cisplatin; has input paclitaxel) PMID:26850595; 2 more
